Compound: DNQX
Species: Homo sapiens
Database: DGIdb

Targets (5):
- ARSA (arylsulfatase A): DTC
- FASN (fatty acid synthase): DTC
- GBA1 (glucosylceramidase beta 1): DTC
- GMNN (geminin DNA replication inhibitor): DTC
- HPGD (15-hydroxyprostaglandin dehydrogenase): DTC
